Smith-Lemli-Opitz syndrome
Mus musculus, Alliance of Genome Resources disease annotations

An autosomal recessive disorder of CHOLESTEROL metabolism. It is caused by a deficiency of 7-dehydrocholesterol reductase, the enzyme that converts 7-dehydrocholesterol to cholesterol, leading to an abnormally low plasma cholesterol. This syndrome is characterized by multiple CONGENITAL ABNORMALITIES, growth deficiency, and INTELLECTUAL DISABILITY.

Identifier: DOID:14692
Synonyms: 7-Dehydrocholesterol Reductase Deficiency; DHCR7-RELATED CONDITION; Hyperotosis Corticalis Generalisata Familiaris; Lethal Acrodysgenital Syndrome; Polydactyly, Sex Reversal, Renal Hypoplasia, And Unilobar Lung; RSH SLO Syndrome
Parent terms: is a steroid inherited metabolic disorder; is a syndrome; is a lipid metabolism disorder; is a Dyslipidemias; is a Multiple Abnormalities
Evidence codes: IEA electronic annotation; TAS traceable author statement

Associated genes (2):
- Dhcr7 (7-dehydrocholesterol reductase): implicated, TAS (Dhcr7<tm1Gst>) PMID:11560960; TAS (Dhcr7<tm2Fdp>) PMID:16446309; TAS (Dhcr7<tm1Fdp>) PMID:11230174; 3 more | implicated via orthology, IEA based on DHCR7 (Hsa), dhcr7 (Dre)
- Pax6 (paired box 6): marker via orthology, IEA based on Pax6 (Rno)
